Organism: Candidozyma auris
Source: Gene Ontology annotations
Aspect: biological process
Evidence codes: IEA electronic annotation

Genes annotated directly: acts upstream of or within, IEA (4):
B9J08_002497 B9J08_001138 B9J08_003216 B9J08_004162

GO term: positive regulation of proteasomal ubiquitin-dependent protein catabolic process
Any process that activates or increases the frequency, rate or extent of the breakdown of a protein or peptide by hydrolysis of its peptide bonds, initiated by the covalent attachment of ubiquitin, and mediated by the proteasome.
Identifier: GO:0032436
Synonyms: up regulation of proteasomal ubiquitin-dependent protein catabolic process; up-regulation of proteasomal ubiquitin-dependent protein catabolic process; upregulation of proteasomal ubiquitin-dependent protein catabolic process
Parent terms: is a regulation of proteasomal ubiquitin-dependent protein catabolic process; is a positive regulation of proteasomal protein catabolic process; is a positive regulation of ubiquitin-dependent protein catabolic process
Regulates: positively regulates proteasome-mediated ubiquitin-dependent protein catabolic process
